# PROX2 (prospero homeobox 2)

Organism: Homo sapiens
Source: ChEA3 tissue library, other lower GI
Content: genes co-expressed with the factor in samples of this tissue

Co-expressed genes (300):
AC124914.3, RP11-639F1.2, MIPEPP1, VIM2P, RYKP1, HMGN1P36, FAM133DP, CLEC19A, PHB1P15, CATSPERT, RP11-805F19.4, CCDC190, CNTF, AL049758.2, AC083875.2, ALG1L12P, DCAF12L1, IPO7P2, C1GALT1C1L, ENO1P1, KCNC2, RP11-110J1.2, TAC3, RP11-330L19.2, NKIRAS1,
FAM124B, CTD-2135J3.4, AC018463.4, PTP4A2P1, FRMPD2B, PVRIG, NF1P5, CYP51A1P2, AC093106.4, KB-1562D12.2, TGIF2P1, AK4P1, ZNF311, RPS3AP24, GPR37, RP11-522B15.6, AL354828.2, NEMP2, SERP2, RP11-139K1.2, RP3-472M2.2, RP13-228J13.5, RP11-33O4.2, PPM1N, PTH2R,
ST8SIA5, TOMM20L, SUSD5, RP11-175P13.3, PRDX3P2, CNTN5, PCDHB13, CLDN8, RP11-64K12.1, RP11-686D22.7, KLK13, ZNF221, ZNF284, LDHAL6CP, AL031664.1, RP11-213G2.3, KCNAB1, PALM2AKAP2, RP11-24H1.1, RPL22P18, KRT18P11, NBN, RBAK, RP11-170M17.2, SUZ12,
METTL14, POLQ, AC009060.1, GPR27, TP53RK, RBMX2P3, CCP110, XKR6, GLDN, RPL10AP1, ZNF30, ACTBP8, PPWD1, RPS4XP11, RUMY2, AGGF1, NDE1P2, FAM81A, ERG, CBLN4, PCDHA2, ZSCAN29, EEF1A1P26, AC008592.3, ZNF623,
ZNF699, TASL, FBXO33, ZNF470, SCRN3, PRMT3, ARFIP1, ABRAXAS1, GLMN, ZNF41, BLZF1, BTK, C11orf65, RP11-373E16.1, ACSM2B, CTD-2410N18.5, EEF1AKMT2, RP11-215A21.2, STAG3L4, RP11-805L22.2, LDAH, ZBTB26, LNP1, TCAIM, RUFY2,
ZNF737, RP11-147I3.1, AADAT, WDR5B, ZNF195, HPCA, SNRPCP3, RPS3AP25, ZNF92, PRPF38A, AIRE, TUBG1P, AFF2, RBBP4, MBIP, SLC16A14, INTS2, RP11-437B10.1, ZNF416, KCTD6, NIPSNAP3B, CBR4, WDR35, RPL12P12, PAN3,
FGF12, ZNF626, RPSAP48, ELAPOR2, FASTKD2, RFX3, PARP11, PLA1A, NKRF, DPY19L2, RPL21P28, CACNB4, TRIM23, ZNF530, DNAJC27, NAA30, FAM86B2, GPR83, ZNF10, PIBF1, GOLGA8J, HDX, ATXN7L1, RP11-360D2.2, RBBP9,
TRIM46, BRCC3, POGLUT1, ZNF654, TXNDC9, RP11-646I6.3, RMI2, ZNF326, RWDD4, GPM6B, PABIR2, NUP54, RP1-281H8.3, MSANTD4, IQCB1, MYEF2, C1D, DDIAS, ZNF117, SPATA6, NPHP3, DZIP3, TRIM35, GTPBP10, PABPC1P11,
HOXD3, DNAJC25-GNG10, SUPV3L1, POC5, RMDN1, ZNF175, ERO1B, SAXO2, SGTB, IL5RA, HAT1, TTC14, CTDSPL2, MIER1, TAS2R20, ZNF253, ZNF37BP, ZNF84, BBS10, GPHN, TANK, THOC1, RAD50, C5orf34, DIMT1,
SFPQ, PDE6C, ETAA1, ZUP1, AC007000.10, CDC27, AACSP1, SNX7, AC138645.2, DPY19L2P1, FBXO5, RIMOC1, HMGB3P24, GS1-124K5.2, RGS22, METTL15, ERGIC2, B3GALNT1, RP13-608F4.5, DCAF13, TAPT1, EFCAB6, CAAP1, EFCAB7, NAA16,
GIN1, DORIP1, ABI2, BCLAF1, BRIX1, ZNF571, CIBAR1, GPR180, FGFR1OP2, SMC5, MS4A2, SLC25A36, ZNF614, KLHL27, CTD-2623N2.3, PRORP, TADA1, METTL4, LTV1, RP11-47I22.4, FAM76B, MELK, GOLT1B, SLC44A5, RP11-526D8.11,
BRCA2, ZNF354C, RP13-210D15.8, SLC39A10, TIGD7, INSL4, CDH12P2, CTC-493P15.2, FAM218A, GXYLT1, ZNF613, CATSPERE, ZNF563, SIRT1, SYNCRIP, CNOT7, RP11-210N13.1, RP11-678L1.1, CRYZP1, GULP1, TCERG1, ANKRD45, RP3-382I10.7, CEP128, EXOC3L1
